Organism: Homo sapiens
Source: miEAA, miRTarBase mature

microRNAs (1):
hsa-miR-30c-5p

microRNA set: ITGA4
